# alpha-Ergocryptine

Organism: Homo sapiens
Source: Probes & Drugs

Targets (33):
- ABCB1 (ATP binding cassette subfamily B member 1): cellular pActivity 5.05
- ABCB1A: cellular pActivity 4.36
- ABCB1B: cellular pActivity 4.57
- ADRA1A (adrenoceptor alpha 1A): biochemical pActivity 8.16
- ADRA1B (adrenoceptor alpha 1B): biochemical pActivity 7.98
- ADRA1D (adrenoceptor alpha 1D): cellular pActivity 7.47
- ADRA2A (adrenoceptor alpha 2A): cellular pActivity 8.32
- ADRA2B (adrenoceptor alpha 2B): cellular pActivity 7.75
- ADRA2C (adrenoceptor alpha 2C): cellular pActivity 7.84
- ADRB3 (adrenoceptor beta 3): cellular pActivity 5.66
- ALDH1A1 (aldehyde dehydrogenase 1 family member A1): biochemical pActivity 4.55
- CASP1 (caspase 1): biochemical pActivity 4.6
- CASP7 (caspase 7): biochemical pActivity 4.6
- CYP2C9 (cytochrome P450 family 2 subfamily C member 9): cellular pActivity 5.22
- CYP3A4 (cytochrome P450 family 3 subfamily A member 4): biochemical pActivity 6.0; cellular pActivity 6.22
- DRD1 (dopamine receptor D1): cellular pActivity 6.54
- DRD2 (dopamine receptor D2): cellular pActivity 8.95
- DRD3 (dopamine receptor D3): cellular pActivity 9.46
- HPGD (15-hydroxyprostaglandin dehydrogenase): biochemical pActivity 4.45
- HSD17B10 (hydroxysteroid 17-beta dehydrogenase 10): biochemical pActivity 5.1
- HTR1A (5-hydroxytryptamine receptor 1A): cellular pActivity 8.7
- HTR1B (5-hydroxytryptamine receptor 1B): biochemical pActivity 8.2
- HTR2A (5-hydroxytryptamine receptor 2A): cellular pActivity 7.59
- HTR2B (5-hydroxytryptamine receptor 2B): cellular pActivity 7.99
- HTR2C (5-hydroxytryptamine receptor 2C): cellular pActivity 6.97
- HTR6 (5-hydroxytryptamine receptor 6): antagonist; biochemical pActivity 7.3; cellular pActivity 7.96
- KDM4E (lysine demethylase 4E): biochemical pActivity 4.8
- KMT2A (lysine methyltransferase 2A): biochemical pActivity 4.72
- MAPT (microtubule associated protein tau): biochemical pActivity 4.8
- MEN1 (menin 1): biochemical pActivity 4.72
- OPRM1 (opioid receptor mu 1): cellular pActivity 5.82
- TGR: biochemical pActivity 5.25
- USP2 (ubiquitin specific peptidase 2): biochemical pActivity 4.95
